Organism: Mus musculus
Source: Rat Genome Database disease ontology annotations
Evidence codes: IAGP association of genotype and phenotype; IEP expression pattern; ISO sequence orthology

Genes annotated directly (2):
- Ar (androgen receptor): IEP PMID:16245160
- Wt1 (WT1 transcription factor): IAGP from MouseDO; ISO from CTD; ISO from OMIM; 2 more

Disease: Denys-Drash syndrome
A syndrome that is characterized by the association of diffuse mesangial sclerosis (DMS), male pseudohermaphroditism with a 46,XY karyotype, and nephroblastoma that derives from an abnormality in the WT1 gene (Wilms' tumor suppressor gene).
Identifier: DOID:3764
Synonyms: DDS; Drash syndrome; nephropathy, Wilms tumor, and genital anomalies; pseudohermaphroditism, nephron disorder and Wilms' tumor; Wilms tumor and pseudohermaphroditism; Wilms tumor and pseudo- or true hermaphroditism
Parent terms: is a autosomal dominant disease; is a nephroblastoma; is a syndrome; is a 46, XY Disorders of Sex Development
